Organism: Homo sapiens
Source: Harmonizome dataset Phosphosite Textmining Biological Term Annotations
Set type: biological term
Association: protein-biological term associations by occurrence of biological term in abstracts of publications describing phosphosite on protein
Measurement: association by text-mining

Genes (125):
PI4KB CDKN1B FYN SPRY2 DYNLT1 ASIC1 CTNNB1 CEBPA RPS6 WASL EPHB1 RPTOR NEUROG2 FOXO3 SPTAN1 CDK1 LIFR ABL1 FMR1 TLE1 PRKCZ MAPK14 NFASC SRC STK38
RB1 NRGN PRKCB ATM APLP2 TP53 DUSP1 SMAD9 GRIA1 SHC3 PARD6A RAB3IP ATF2 ACACA SMAD2 CREB1 SNCA EIF2S1 NRL PDC BAD BMX CITED2 SMAD1 PRKCA
PRKAB1 PFN1 H2AX MARCKSL1 AKT1 GAP43 GUCY1B1 PSMC5 MAPK3 RELA SNAP25 NME3 PRKCD NDE1 ASCL1 CAMK2B RET DCX STMN2 PBK NCAM1 ITGA4 NDEL1 GRIN1 PTPRA
GRIN2A EPHB2 RPS6KB1 GRIN2B DIXDC1 SUDS3 SMAD5 NME1 H3-3B WAS NEFL BASP1 STMN1 MAPK1 CAMK2A MTOR GSK3B NTRK1 AAK1 DPYSL2 CASK MAPT STAT3 PANX2 AXIN1
MECP2 SMAD3 RAB11FIP5 BMP15 CREBBP PRKACA AXL PDGFRA HES6 IL6ST MITF MAPK8 OLIG2 L1CAM TRIO RPS6KA1 MARCKS KCNA3 MERTK PTK2 IGFBP6 PRKAA1 NUMB PRKD1 APP

Gene set: neural
